Pathway: 2-hydroxyglutaric aciduria pathway
Species: Homo sapiens
Database: Rat Genome Database Pathway Ontology annotations
Description: An autosomal recessive neurometabolic disorder with several phenotypes and due to mutations in the L2HGDH gene (the L-type), D2HGDH and IDH2 genes (the D-type). A combined L- and D-type has also been observed and has been attributed to mutations in the SLC25A1 gene.
Identifier: PW:0002205
Synonyms: 2-hydroxyglutaricaciduria disease pathway; 2-hydroxyglutaricaciduria pathway
Parent terms: is a inborn error of brain metabolic pathway
Evidence codes: EXP inferred from experiment

Genes annotated directly: EXP from SMPDB (23):
GCLC, GPT, GMPS, QARS1, GLUL, GSS, NADSYN1, GOT2, ALDH5A1, GLUD1, GLS2, EARS2, PPAT, GAD1, NAGK, GSR, GFPT1, CAD, GNPNAT1, CPS1, ALDH4A1, GCLM, ABAT
